embryonic/larval midgut longitudinal visceral muscle cell
Drosophila melanogaster, FlyBase phenotype annotations (phenotypic class, or the anatomical structure affected)

Muscle cell of a longitudinal muscle of the embryonic or larval visceral muscles of the midgut.

Identifier: FBbt:00006014
Parent terms: is a larval visceral muscle cell; is a mesodermal derivative

Genes whose perturbation gives this phenotype (8):
- rols (rolling pebbles): rols<AD328> (embryonic stage) PMID:25000973
- LanB2 (Laminin B2): LanB2<d5A1> PMID:21387145
- ths (thisbe): ths<759> (embryonic stage 17) PMID:22609944; ths<759> (third instar larval stage) PMID:22609944
- pyr (pyramus): pyr<S3547> (embryonic stage 17) PMID:22609944; pyr<18> (embryonic stage 17) PMID:22609944; pyr<S0439> (embryonic stage 17) PMID:22609944
- Hem (HEM-protein): Hem<J4-48> (embryonic stage) PMID:25000973
- blow (blown fuse): blow<2> (embryonic stage) PMID:25000973
- Ndg (Nidogen): Ndg<Δ1.4> (larval stage) PMID:30567930; Ndg<Δ0.4> (larval stage) PMID:30567930
- lmd (lame duck): lmd<E202> (embryonic stage) PMID:25000973
